# Radial Scar

Organism: Homo sapiens
Source: Harmonizome dataset DisGeNET Gene-Disease Associations
Set type: disease
Association: gene-disease associations curated from genetic association studies
Measurement: genetic association by data aggregation from genome-wide association and other genetic association studies

Genes (10):
- ADH1B (alcohol dehydrogenase 1B (class I), beta polypeptide)
- ADH4 (alcohol dehydrogenase 4 (class II), pi polypeptide)
- AVP (arginine vasopressin)
- COX8A (cytochrome c oxidase subunit 8A)
- FN1 (fibronectin 1)
- MEPE (matrix extracellular phosphoglycoprotein)
- NDUFS7 (NADH:ubiquinone oxidoreductase core subunit S7)
- PIK3CA (phosphatidylinositol-4,5-bisphosphate 3-kinase catalytic subunit alpha)
- THBS1 (thrombospondin 1)
- VEGFA (vascular endothelial growth factor A)

Link: https://www.disgenet.org/browser/0/1/0/C1297883
